# Notch binding

Organism: Danio rerio
Source: Gene Ontology annotations
Aspect: molecular function
Evidence codes: IBA biological aspect of ancestor; IEA electronic annotation; ISS sequence or structural similarity

Binding to a Notch (N) protein, a surface receptor.

Genes annotated directly (5):
- galnt11 (UDP-N-acetyl-alpha-D-galactosamine:polypeptide N-acetylgalactosaminyltransferase 11 (GalNAc-T11)): enables, IBA; IEA
- jag1b (jagged canonical Notch ligand 1b): enables, IEA; IBA
- jag1a (jagged canonical Notch ligand 1a): enables, IEA; IBA
- jag2a (jagged canonical Notch ligand 2a): enables, IEA; IBA
- chac1 (ChaC glutathione specific gamma-glutamylcyclotransferase 1): enables, ISS

Genes annotated directly: enables, IBA (8):
dla, dlb, dlc, dld, dlk2, eys, notch1a, notch2

Identifier: GO:0005112
Synonyms: N binding; Notch receptor binding
Parent terms: is a signaling receptor binding
